GO term: positive regulation of protein deacetylation
Species: Homo sapiens
Database: Gene Ontology annotations
Description: Any process that increases the rate, frequency, or extent of protein deacetylation, the removal of an acetyl group from a protein amino acid. An acetyl group is CH3CO-, derived from acetic [ethanoic] acid.
Identifier: GO:0090312
Synonyms: positive regulation of protein amino acid deacetylation
Parent terms: is a positive regulation of protein modification process; is a regulation of protein deacetylation
Regulates: positively regulates protein deacetylation
Aspect: biological process
Evidence codes: IDA direct assay; ISS sequence or structural similarity

Genes annotated directly (2):
- BRMS1 (BRMS1 transcriptional repressor and anoikis regulator): involved in, IDA PMID:17000776
- NNMT (nicotinamide N-methyltransferase): involved in, ISS
